toll-like receptor 9 signaling pathway
Rattus norvegicus, Gene Ontology annotations

The series of molecular signals initiated by a ligand binding to the endolysosomal toll-like receptor 9.

Identifier: GO:0034162
Synonyms: TLR9 signaling pathway; toll-like receptor 9 signalling pathway
Parent terms: is a endolysosomal toll-like receptor signaling pathway
Aspect: biological process
Evidence codes: IEA electronic annotation; ISO sequence orthology

Genes annotated directly (4):
- Epg5 (ectopic P-granules 5 autophagy tethering factor): acts upstream of positive effect, ISO
- Havcr2 (hepatitis A virus cellular receptor 2): involved in, ISO
- Nr1h4 (nuclear receptor subfamily 1, group H, member 4): involved in, ISO
- Traf6 (TNF receptor associated factor 6): involved in, ISO

Genes annotated directly: involved in, IEA; ISO (8):
- Irak1 (interleukin-1 receptor-associated kinase 1)
- Tnip2 (TNFAIP3 interacting protein 2)
- Myd88 (MYD88, innate immune signal transduction adaptor)
- Irf5 (interferon regulatory factor 5)
- Tlr9 (toll-like receptor 9)
- Pik3ap1 (phosphoinositide-3-kinase adaptor protein 1)
- Irak4 (interleukin-1 receptor-associated kinase 4)
- Unc93b1 (unc-93B1 regulator of TLR signaling)
